Organism: Homo sapiens
Source: Harmonizome dataset HMDB Metabolites of Enzymes
Set type: metabolite
Association: protein-metabolite associations by manual literature curation
Measurement: association by literature curation

Genes (34):
SLC27A1 DGAT1 LIPG PLB1 PNPLA4 MOGAT1 APOC3 CPT1B APOA4 CES1 CPT1A CEL CETP DGAT2 MTTP PNLIP CPT2 APOE APOA5 APOA1 LPL PNPLA3 MOGAT2 P4HB LIPA
CD36 LIPE MGLL PNLIPRP2 LIPF APOB MOGAT3 PNLIPRP1 LIPC

Gene list: TG(18:1(11Z)/24:0/18:3(9Z,12Z,15Z))
Link: http://www.hmdb.ca/metabolites/HMDB49212
